Organism: Rattus norvegicus
Source: Gene Ontology annotations
Aspect: biological process
Evidence codes: IDA direct assay; IEA electronic annotation; IMP mutant phenotype; ISO sequence orthology; ISS sequence or structural similarity

Genes annotated directly (9):
- Wnk3 (WNK lysine deficient protein kinase 3): acts upstream of, ISO | acts upstream of or within, ISO | involved in, IEA; ISO
- Lrrc8e (leucine rich repeat containing 8 VRAC subunit E): involved in, ISS; IEA; ISO
- Aqp2 (aquaporin 2): involved in, IMP PMID:18094031
- Clns1a (chloride nucleotide-sensitive channel 1A): involved in, IMP PMID:8313467; IEA
- Aqp1 (aquaporin 1): involved in, ISS; ISO
- Kcnn4 (potassium calcium-activated channel subfamily N member 4): acts upstream of or within, ISO | involved in, IEA
- Wnk1 (WNK lysine deficient protein kinase 1): involved in, IDA PMID:36318922; ISO
- Slc12a7 (solute carrier family 12 member 7): involved in, IMP PMID:15533301
- Lrrc8a (leucine rich repeat containing 8 VRAC subunit A): involved in, ISS; IEA; ISO

Genes annotated directly: involved in, IEA; ISO (4):
Abcb8, Gnb3, Slc12a6, Stk39

Genes annotated directly: involved in, ISO (4):
Ccdc51 Gprc5b Oxsr1 Slc12a1

Genes annotated directly: acts upstream of or within, ISO (5):
- Add1 (adducin 1)
- Slc12a2 (solute carrier family 12 member 2)
- Npm1 (nucleophosmin 1)
- E2f4 (E2F transcription factor 4)
- P2rx7 (purinergic receptor P2X 7)

Further genes annotated to more specific terms (15):
Alox15, Ano6, Anxa7, Aqp11, Aqp12a, Aqp4, Clcn3, Cln3, Fshr, Kcnma1, Sct, Sctr, Shank3, Slc6a12, Trpv4

GO term: cell volume homeostasis
Any process involved in maintaining the steady state of a cell's volume. The cell's volume refers to the three-dimensional space occupied by a cell.
Identifier: GO:0006884
Synonyms: regulation of cell volume
Parent terms: is a regulation of cell size; is a cellular homeostasis
Child terms with annotated genes: intracellular water homeostasis (10); negative regulation of cell volume (8); positive regulation of cell volume (1)
